# LINC02272

Organism: Homo sapiens
Source: Enrichr library lncHUB lncRNA Co-Expression
Set type: genes whose expression correlates most with the named gene across public RNA-seq samples
Resource: https://amp.pharm.mssm.edu/lnchub/

Genes (100):
- C1orf105 (chromosome 1 open reading frame 105)
- LELP1 (late cornified envelope like proline rich 1)
- SSMEM1 (serine rich single-pass membrane protein 1)
- TEX51 (testis expressed 51)
- HOXC12 (homeobox C12)
- CCDC54 (coiled-coil domain containing 54)
- SHOX (SHOX homeobox)
- OR8D2 (olfactory receptor family 8 subfamily D member 2)
- MYOG (myogenin)
- GARIN3 (golgi associated RAB2 interactor family member 3)
- ACTL7B (actin like 7B)
- IQCF2 (IQ motif containing F2)
- CHRNA1 (cholinergic receptor nicotinic alpha 1 subunit)
- COL8A2 (collagen type VIII alpha 2 chain)
- SCP2D1 (SCP2 sterol binding domain containing 1)
- CYLC2 (cylicin 2)
- POFUT2 (protein O-fucosyltransferase 2)
- ACTC1 (actin alpha cardiac muscle 1)
- PDHA2 (pyruvate dehydrogenase E1 subunit alpha 2)
- C1QTNF2 (C1q and TNF related 2)
- PGK2 (phosphoglycerate kinase 2)
- PRM1 (protamine 1)
- TSSK1B (testis specific serine kinase 1B)
- IRGC (immunity related GTPase cinema)
- C16orf82 (chromosome 16 open reading frame 82)
- ACTL7A (actin like 7A)
- UBQLN3 (ubiquilin 3)
- TEX38 (testis expressed 38)
- ZNRF4 (zinc and ring finger 4)
- RTL3 (retrotransposon Gag like 3)
- CETN1 (centrin 1)
- LMNTD1 (lamin tail domain containing 1)
- HMGB4 (high mobility group box 4)
- SPEM2 (SPEM family member 2)
- TPD52L3 (TPD52 like 3)
- PPP3R2 (protein phosphatase 3 regulatory subunit B, beta)
- TXNDC8 (thioredoxin domain containing 8)
- FAM24A (family with sequence similarity 24 member A)
- CCDC70 (coiled-coil domain containing 70)
- LOXL1 (lysyl oxidase like 1)
- ODF1 (outer dense fiber of sperm tails 1)
- AXL (AXL receptor tyrosine kinase)
- MYMK (myomaker, myoblast fusion factor)
- ANKRD7 (ankyrin repeat domain 7)
- SPATA3 (spermatogenesis associated 3)
- PRM2 (protamine 2)
- CCDC42 (coiled-coil domain containing 42)
- MYL4 (myosin light chain 4)
- MRLN (myoregulin)
- COL5A2 (collagen type V alpha 2 chain)
- CAV3 (caveolin 3)
- MYH3 (myosin heavy chain 3)
- POM121L12 (POM121 transmembrane nucleoporin like 12)
- ZPBP (zona pellucida binding protein)
- C16orf78 (chromosome 16 open reading frame 78)
- ACTL9 (actin like 9)
- CCIN (calicin)
- CHRNG (cholinergic receptor nicotinic gamma subunit)
- CMTM2 (CKLF like MARVEL transmembrane domain containing 2)
- PDGFC (platelet derived growth factor C)
- PITX3 (paired like homeodomain 3)
- BOD1L2 (biorientation of chromosomes in cell division 1 like 2)
- PRM3 (protamine 3)
- SPEM1 (spermatid maturation 1)
- NKD2 (NKD inhibitor of Wnt signaling pathway 2)
- PRR30 (proline rich 30)
- IQCF3 (IQ motif containing F3)
- RBM42 (RNA binding motif protein 42)
- H1-7 (H1.7 linker histone)
- KIF2B (kinesin family member 2B)
- MYL1 (myosin light chain 1)
- PHF7 (PHD finger protein 7)
- CDH15 (cadherin 15)
- PCDH18 (protocadherin 18)
- MYMX (myomixer, myoblast fusion factor)
- DACT1 (dishevelled binding antagonist of beta catenin 1)
- ZPLD1 (zona pellucida like domain containing 1)
- ELN (elastin)
- C10orf62 (chromosome 10 open reading frame 62)
- GPR21 (G protein-coupled receptor 21)
- OR10D3 (olfactory receptor family 10 subfamily D member 3)
- ACTRT2 (actin related protein T2)
- BOLL (boule RNA binding protein)
- P3R3URF (PIK3R3 upstream open reading frame)
- ACSBG2 (acyl-CoA synthetase bubblegum family member 2)
- TEX44 (testis expressed 44)
- P3H1 (prolyl 3-hydroxylase 1)
- HDAC9 (histone deacetylase 9)
- CHRND (cholinergic receptor nicotinic delta subunit)
- ADAM18 (ADAM metallopeptidase domain 18)
- MEX3B (mex-3 RNA binding family member B)
- SPPL2C (signal peptide peptidase like 2C)
- CIMIP4 (ciliary microtubule inner protein 4)
- GK2 (glycerol kinase 2)
- BPIFA3 (BPI fold containing family A member 3)
- RAPSN (receptor associated protein of the synapse)
- EPPIN (epididymal peptidase inhibitor)
- MYOD1 (myogenic differentiation 1)
- TWIST1 (twist family bHLH transcription factor 1)
- MYL11 (myosin light chain 11)
